vacuole
Schizosaccharomyces pombe, Gene Ontology annotations

A closed structure, found only in eukaryotic cells, that is completely surrounded by unit membrane and contains liquid material. Cells contain one or several vacuoles, that may have different functions from each other. Vacuoles have a diverse array of functions. They can act as a storage organelle for nutrients or waste products, as a degradative compartment, as a cost-effective way of increasing cell size, and as a homeostatic regulator controlling both turgor pressure and pH of the cytosol.

Identifier: GO:0005773
Parent terms: is a intracellular membrane-bounded organelle; part of cytoplasm
Child terms with annotated genes: storage vacuole (182); lytic vacuole (182); vacuolar membrane (177); vacuolar lumen (12); autophagosome (11)
Aspect: cellular component
Evidence codes: EXP inferred from experiment; IBA biological aspect of ancestor; IDA direct assay; IEA electronic annotation; ISO sequence orthology; ISS sequence or structural similarity

Genes annotated directly (9):
- btn1 (battenin CLN3 family protein): is active in, IBA | located in, IEA
- fnx2 (vacuolar amino acid transmembrane transporter Fnx2): located in, EXP PMID:10759889; EXP PMID:16823372; IEA
- bsd1 (heavy metal ion homeostasis protein): is active in, IDA PMID:39601909 | located in, ISS; IEA
- ypt71 (GTPase Ypt71): is active in, IBA
- SPOM_SPBC1348.07 (uncharacterized protein): located in, EXP PMID:16823372; IEA
- SPOM_SPBC16A3.12C (triglyceride lipase-cholesterol esterase): located in, EXP PMID:16823372; IEA
- SPOM_SPCC126.08C (lectin family glycoprotein receptor): located in, EXP PMID:16823372; IEA
- snx12 (sorting nexin Snx12): is active in, ISO
- ypt7 (GTPase Ypt7): is active in, IBA

Genes annotated directly: located in, IEA (15):
- ams1 (alpha-mannosidase)
- ayr1 (1-acyldihydroxyacetone phosphate reductase)
- cmt2 (catechol O-methyltransferase 2)
- cpy1 (vacuolar carboxypeptidase Y)
- csc2 (FAR complex subunit Csc2)
- dal81 (transcription factor)
- pdf1 (palmitoyl protein thioesterase/ dolichol pyrophosphate phosphatase fusion protein Pdf1)
- SPOM_SPAC750.06C (uncharacterized protein)
- SPOM_SPBC713.07C (polyphosphatase)
- SPOM_SPCC330.07C (transporter)
- SPOM_SPCC550.08 (N-acetyltransferase)
- SPOM_SPCC613.01 (transporter)
- SPOM_SPCC613.02 (transporter)
- SPOM_SPCC757.11C (transporter)
- vsl1 (SNARE protein Vam7)

Further genes annotated to more specific terms (211):
SPOM_SPAC15A10.06, dpp1, psd3, mug86, vph1, bhd1, pib1, pmp31, seh1, atg8, SPOM_SPAC14C4.07, pbi2, lsb6, nbr1, sft2, vma5, ykt6, iml1, SPOM_SPBCPT2R1.01C, ght5, kex1, shu1, SPOM_SPBC1652.02, vma11, fsc1,
mnr2, vma3, tre1, vps38, vps20, sst1, wtf9, fab1, mip1, SPOM_SPAC1399.01C, pho84, atg24, atg1803, pka1, vma9, pmd1, bet1, lvs1, pcl1, mug133, avt3, SPOM_SPAC2F3.18C, SPOM_SPAC2E12.03C, sea2, sea4,
ctr6, vtc2, stm1, atg13, ear1, lap2, cki1, abc1, fur4, pmc1, itr1, atg1801, wtf23, atg22, rtc5, bsu1, akr1, vps55, atg11, amt3, hse1, wtf5, reg1, vcx1, vsb1,
meu29, npr2, aut12, pho8, nrf1, ape2, SPOM_SPAC2G11.09, SPOM_SPBC409.08, ptr2, ptc4, SPOM_SPBC1348.01, cta3, erg1, zip2, atg15, npr3, pfa3, SPOM_SPAC926.06C, vma7, vps16, vtc4, hfl1, wtf13, str2, psp3,
SPOM_SPCC584.13, fnp1, vps60, tco1, SPOM_SPBC19C7.11, dpp2, vma6, sut1, SPOM_SPAC630.04C, ggt2, vma2, vac8, mfs3, SPOM_SPAC4C5.03, fnx1, SPOM_SPAC14C4.04, vhc1, wtf4, mga2, wtf10, lam1, vac7, gtr2, SPOM_SPBC409.18, vps68,
pho842, SPOM_SPCC320.05, atg6, lam4, SPOM_SPCC1840.07C, pga3, cnx1, wat1, gtr1, ape4, vma16, wtf18, tor2, sec61, cts2, wtf19, SPOM_SPAC323.07C, css1, vba2, npc2, emp70, atg1, vma8, SPOM_SPBC405.03C, cps1,
cki2, wtf21, pib2, vps45, SPOM_SPBC8E4.03, atg12, SPOM_SPCC70.10, sea3, alg6, SPOM_SPAC23C11.06C, vma13, ctr5, atg1802, lam2, abc2, isp6, vac14, pho841, rnf13, vps11, meu17, abc3, fig4, atg9, atg2402,
wtf20, SPOM_SPCC4B3.13, SPOM_SPBC25B2.03, vps33, zhf1, vma10, vti1, ggt1, big1, lam3, ade3, aat1, pep3, avt5, bxi1, vma1, pfa5, wtf16, pep12, sst4, atg14, wtf25, vam6, pzh1, lcf2,
abc4, vma4, atg5, vps41, erd1, grx3, hmt1, erm2, ght6, SPOM_SPBC15C4.06C, bor1
